Organism: Homo sapiens
Source: GenCC gene-disease validity submissions

Genes (1):
- ATP5PO (ATP synthase peripheral stalk subunit OSCP): strong (autosomal recessive, PanelApp Australia) PMID:34954817 PMID:35621276

Disease: mitochondrial complex V (ATP synthase) deficiency, nuclear type 7
Identifier: MONDO:0957255
